Transcription factor: Kdm6b (KDM1 lysine (K)-specific demethylase 6B)
Species: Mus musculus
Database: TransmiR v3, literature

Repressed microRNAs (1):
- mmu-mir-146a: Raw264.7, ChIP; PMID 30337925
